Yoon-Bellen neurodevelopmental syndrome
Drosophila melanogaster, Alliance of Genome Resources disease annotations

A syndrome characterized by onset in the first decade of highly variable neurodevelopmental phenotypes including global developmental delay, intellectual disability, seizures, hearing and visual problems, and ataxia that has material basis in homozygous or compound heterozygous mutation in the OGDHL gene on chromosome 10q11.23.

Identifier: DOID:0070468
Synonyms: YOBELN
Parent terms: is a autosomal recessive disease; is a intellectual disability; is a syndrome; is a Developmental Disease

Associated genes (1):
- Ogdh (Oxoglutarate dehydrogenase): implicated, CEC (PBac{UAS-Ogdh1.P867A.Flag}unspecified) PMID:34800363; CEC (PBac{UAS-Ogdh1.A343V.Flag}unspecified) PMID:34800363; CEC (PBac{UAS-Ogdh1.R688Q.Flag}unspecified) PMID:34800363; 9 more
